Organism: Homo sapiens
Source: Harmonizome dataset Klijn et al., Nat. Biotechnol., 2015 Cell Line Gene Expression Profiles
Set type: cell line
Association: gene-cell line associations by differential expression of gene across cell lines
Measurement: gene expression by RNA-seq

High expression (632):
CWF19L2, SEPTIN2, ACAT1, SMAD2, POGLUT3, TARS3, ELOVL1, NPAT, CUL5, DDX10, MED17, SLC39A1, SLC35F2, CWC15, ATM, RHOV, SLC39A10, RAET1G, SUSD2, HSPA2, UFD1, MMP11, C22orf15, BKGD, CTPS1,
C11orf24, DGCR2, ALKBH8, NRDC, DDTL, DDT, NUDT17, MRPL40, CHP1, PPCS, PON2, WAC-AS1, LRP11, TMEM45A, MAPK1, GLT8D2, LINC00294, TOP3B, SNAPIN, IFITM2, LOC100507033, LOC100286925, KCTD21, DLGAP1-AS1, BCL2L13,
YAP1, CDK2AP2, UBE2L3, ALDH3B1, LMO4, SCMH1, CIB2, LOC100268168, TXNDC12, KCTD14, NFYC, CARD14, PPM1F, COMT, ESS2, EID1, C1QTNF6, LOC644762, ERI3, BZW1, S100A10, CEP126, VTN, LTAP1, TOP6BL,
SRP14, BIRC2, PPP6R3, S100A11, SLC25A1, NDUFS8, GRAMD2A, TM2D3, VPS18, OCIAD1, NDUFS5, NDUFC2-KCTD14, MIF, PPP1R36, MIF-AS1, PPIL2, RAB13, OTUD1, RNFT2, SOCS6, C11orf65, TPM3, SDF2L1, GJA9-MYCBP, DNAAF4,
MIR4761, FKBPL, DTYMK, MYO1E, SNAP29, MYCBP, TUFT1, TPGS2, TMEM230, TCTN3, AP4E1, TRIP4, HDLBP, ATP6V1E1, PEX26, MRPL33, PPIE, ZMPSTE24, MRPL11, ADIPOR1, TRIM17, OPN3, KLHL22, TMEM123, TTC4,
AAMDC, TXNRD2, PTP4A1, TNFAIP1, PSMB4, C3, VPS72, ZNF691, TMEM59, TDRKH, THAP7-AS1, MORN2, MROH7-TTC4, FGF11, CHCHD10, LDHA, NDUFC2, PRSS23, BBS4, LOC100507507, SCP2, SNAPC5, ADAMTSL4, EFNA1, CRKL,
KMO, SS18, BABAM2, ALG8, DHRS7, MYL6, BMS1P20, GDPD5, PSMD4, SEC11A, LRRC42, CAP1, TRAPPC8, JTB, DPH6-DT, PPP1R15B, PIP5K1A, YIPF1, DHX32, EIF1AD, NR4A2, NUDT9, APH1A, MANBA, SMARCB1,
PRUNE1, VPS45, STX8, SNX6, KMT5B, ZYG11B, HTATIP2, FLJ41757, B3GALT4, FAM81A, COA4, DSG2, ACP2, PPIH, CCDC87, CHST14, ENSA, OIP5-AS1, NGRN, TSSK2, BORCS7-ASMT, MED8, USP43, PLPP3, KANSL1-AS1,
CD46, AKAP5, CERS2, LEPROT, AAGAB, CCDC32, THAP7, HYI, S100A6, CLTCL1, SF3B4, EXPH5, LRRC57, AKTIP, CDC45, AS3MT, LZTR1, CCDC24, IFT22, LYSMD1, EPAS1, TRIT1, ARNT, CRYZ, GDE1,
CD14, FAAHP1, RUSC1-AS1, CETN2, DAPK1, ERMAP, IFNGR1, SRSF8, LOC389831, IFT43, INTS3, NRAV, ANXA4, UBE2Q1, B3GNT1, MMACHC, PPP1CA, ATP11A, RAD9A, GSTP1, TTC3P1, FDPS, MKNK1, C1orf56, AKIRIN1,
LPGAT1, GOLPH3L, CASP4, KNSTRN, HAX1, SIK1, CD59, ERG28, PRDX1, PLBD1, B4GALT2, CC2D1B, BOLA1, KIN, SLC25A43, DGCR11, LOC100049716, COXFA4L3, ZCWPW2, FBXO36, TBX10, BTBD3, EMC4, RDX, MRPL24,
EIF3J-DT, SELENOS, RAB6A, MORC4, LRRC37A6P, SYT12, COQ2, RCE1, LINC01278, CRIP1, USP35, PHYH, CENPBD1P, GAPDH, IL17RA, LOC100130987, EBNA1BP2, ULK2, ATRAID, STAT3, GYS1, RNF11, NPR1, COL4A4, GABARAPL1,
HNRNPH2, PHKB, ZNF271P, C4A, TTC39C, BTF3L4, PTPRF, PEX11B, C4B, ERO1A, PTPA, NR4A3, NOL3, C4B_2, IPO13, LOC100505942, KIF2C, LOC648987, MOB3B, CYB5R1, ABHD15, ANTXR1, C22orf39, DEGS1, GUCD1,
CDC20, RAB5B, FPGT, PC, MRPL21, TMOD3, FANK1, NDUFC1, SLC50A1, RBKS, H19, CABIN1, KCTD21-AS1, MFAP1, ACTR10, CZIB, TRIM6, POLD4, RETREG1, PI4KB, S100A13, NRG4, LIMCH1, UBXN6, PABPC4,
MAFK, MMP24, MRPL48, ZFYVE19, ARL13A, CEBPD, TMEM126A, MAPKAPK2, SCNM1, PACS1, SNRPD3, TNFAIP8L2-SCNM1, PGAP2, BANF1, C18orf32, SPECC1L, FLJ45513, ITPRIPL2, TNNC1, FAF1, ZFYVE9, TMEM219, MYO1C, JADE1, SSH3,
NFE2, RHOBTB1, SEC61A2, TCTN2, GBP2, SPOCK2, C1GALT1, MINDY1, TRIM6-TRIM34, SBF2-AS1, KLHL27, OLMALINC, CD24, ARHGAP21, PGRMC2, RBM4, UNC93B1, RBM8A, CPS1, IAH1, CPNE2, WNT10B, LINC00910, ATP5PD, HGSNAT,
EIF2AK1, TM4SF1, IGF1R, DNAJC27-AS1, MED15, COQ9, C18ORF21, PODNL1, BZW2, FURIN, TUBB3, OAZ2, CYB5D2, COMMD9, RPL36A-HNRNPH2, SUMF1, CCS, DECR1, GABARAP, IQGAP1, TMEM191A, FLVCR2, STK25, SIRT3, MRPL9,
IGFBP4, MSL3B, CEP295, HSD3B7, ABCG2, ILF2, DERL2, RNPEPL1, ANXA9, PSCA, NARS2, LIPA, COX16, IFT81, HSD17B11, PPIC, PLD2, TGM2, ZC2HC1C, SMCO4, GOLM2, MSRB2, USP6NL, INTS4, NFYC-AS1,
CDS2, NIPSNAP2, CNNM2, OSBPL1A, CABYR, RPRD2, PANX1, CHRNB1, ZNF175, HSF2BP, HSBP1L1, SLC22A5, ITFG1, MRPL37, SLC36A4, COA3, UROS, WWC1, PSMC6, HEXIM1, ESYT2, PPT1, MGST3, DGCR6L, CDR2L,
PDE8B, SLC4A1AP, DNAJB2, SMOX, SLC2A3, SZT2, ACBD5, CTSV, VIPAS39, TCP11L1, SLC25A44, CUL2, ZNF622, MT-TR, CPT1A, GAREM1, PAAF1, LOC730257, LINC00963, FOS, TSC22D1, PPT2, PTGR2, EIF2D, COPS4,
THAP4, FAM177A1, NPEPPS, LINC01140, KRTCAP2, DUSP1, MVD, SF3B2, FLOT2, TMEM135, ZSWIM7, GBA1, SGCE, C2orf76, MRE11, FNDC5, FOXJ3, KLB, MAP1LC3B, S100A16, FADD, PSENEN, SNRPE, NUDT2, JKAMP,
LOC145783, SCARA3, SLFNL1-AS1, PTGES, PTPRE, ATP5MF, OIP5, TYMP, DGCR6, CRTC3, LAPTM4A, SLC39A8, FAM107B, C7orf25, PIK3C2B, CTIF, TMEM223, ARPIN-AP3S2, ARNT2, PCYOX1, LOC728024, LOC100287290, LRP5, TAF3, NAXE,
BID, ARLN, SYNJ2BP-COX16, FKBP2, SBDSP1, IDI1, CCAR1, PDE6G, ACO1, ANXA7, MYL9, NMB, CTSL, DBNDD1, POLDIP2, RRAGC, CYP51A1, RASIP1, GINS4, PSEN1, RAB42, ZMYND11, ATP5F1C, LOC643387, USP24,
TP53BP1, MDFIC, CDCP2, ZNF32, KRT18, TUT4, MFSD8, CPT2, EPS15, MINPP1, TNFRSF1A, ARL4D, COA1, KIFBP, ASB7, RAB18, RNF111, CTNNA1, ATP5F1A, VPS33B, ARL6IP5, AP3S2, DPM3, IGHMBP2, ALPK3,
MKKS, NUAK2, SUMF2, NUP210L, CDH3, RPS8, COL4A3, CIAO2A, PITPNM1, RAET1E-AS1, SNUPN, PAPSS2, DCUN1D5, TMEM248, SAMD15, MAPK1IP1L, PHAF1, MTX1, ITPA, PICALM, NARS1, RIMKLB, MIR3936HG, C5orf22, LRFN4,
CLIP1, B3GNT9, LOC100130746, GALNT2, IFITM3, UQCRH, COMMD3

Low expression (927):
PTDSS1, LAP3, SNORD54, POLR1HASP, LOC100507071, SNORD45A, EIF3H, RND1, LOC642361, ZNF169, RRM2, SCAF4, REXO4, AOC3, MIR1204, GMDS, TMEM192, CRTC1, NPC1L1, FOXC1, SNORA71C, VWCE, SYCE2, ZNF121, CHD5,
SESN2, SNORD14E, CCDC39, ERVK13-1, SNORD4A, TEF, TMEM151B, SNORD2, SNORA4, MIR1307, LOC644961, SNORA6, SWSAP1, AOC2, LINC00926, LINC00115, SPDYE1, ZMYND8, DRC12, LOC100133039, INTS6-AS1, RPL32P3, ERCC6L2, ADD3-AS1, LOC652276,
GP1BA, SPRED3, LOC284009, SNORD83A, CFAP410, STPG3-AS1, LOC100505870, SNORD63, SNORD44, METTL22, ZNF598, SMAD9, ASMTL, SND1, MIR25, ZNF251, MIR570HG, SNORD87, AGER, MIR658, SNORD97, ZNF252P-AS1, MED26, ASIP, SNORD102,
TCEA1, TSNARE1, FAM53C, MAFG, SNORD51, RBM15, SNORD62B, SMARCA4, MIR1248, TIMM29, GPT, SRRM2-AS1, ZNF7, SNORA72, MEF2B, SURF6, TNK2-AS1, CATSPERD, EBLN2, TPT1-AS1, RAPGEF6, SNORD19, HP11026, LRRC24, TRAF3IP3,
MORN1, FAM86HP, KCNIP2-AS1, PDCL3P4, MIR3620, GTPBP1, RNPS1, PITHD1, CCT6A2P, SMG1P5, SRSF10, ZNF81, SLC35E2B, NCDN, ZSWIM9, MASP2, ZNF791, DCTN1-AS1, FAHD2A, AANAT, LOC100505620, SNORA51, HOMER1, SFT2D2, SNORD36A,
SMG1P3, AKNA, MLXIP, LOC642846, SNORD48, ATP2A1, GTF3C4, NTHL1, MIR4653, FAM86DP, GPT2, LRRC14, NSMF, C2, ZNF500, AKR7A3, ATXN7L2, SNORD59B, ZNF16, MTF1, ZBTB21, NFYA, MIR4453, TBXAS1, SNAPC4,
ZFAND1, SIRAL2, QTRT1, PHGDH, ADD3, DDI2, USF3, LOC100129534, SNORD37, PRDM15, PRR22, VCPKMT, SNORD119, TBC1D24, INTS11, PRR7-AS1, SNORA13, ARMC6, CORO7-PAM16, TBL3, EPB41L4A-AS1, FNIP1, ZNF101, ZNF628, NRXN2,
SNHG17, WDR24, MIR3610, ARHGAP9, LINC00539, NKPD1, SMG1P2, WFDC3, LTC4S, MIR548AA1, DTNBP1, EEF1E1, WRAP73, KCTD5, CRYGS, RAD54L2, FBXL12, LOC100133091, BOP1, ZNF578, TAMALIN, LOC100130856, C19orf38, SMC5-DT, SMC5,
ZBTB43, IQCB1, THSD1P1, LOC338667, FOXRED1, BAK1, TMEM131L, RRP9, BDP1, FLYWCH1, ZFP91-CNTF, RBAK-RBAKDN, SNORA5C, ZNF202, KXD1, ABCA17P, LILRB3, STIMATE-MUSTN1, GPN2, LINC01128, CRACD, MIB2, SMG7-AS1, TMEM70, GUSBP4,
LRP5L, C19orf44, TFAP4, RPS28, SLC25A46, PSMD6-AS2, TRMU, MALINC1, SNORD76, SNORA64, DNAH1, DYRK2, TRIM54, MIRLET7D, LOC100129033, TAF1A, RPS6KA5, MGAT5, SNORA16A, SNORA56, AMDHD2, SNORA81, UIMC1, SRFBP1, TGFBRAP1,
WNK4, PRDM10-DT, XAB2, LINC00663, TMEM39B, C1orf21, LPXN, SNORD19B, MAP2K7, POC5, SNORD100, LOC100133331, LOC100652897, SNORD139, ZFP91, SH3PXD2A, GATAD2A, COMMD5, LOC100288069, RPL23P8, ANKMY1, MECOM, LIPE, RECQL4, QSOX2,
SNORD84, CCHCR1, GMPS, SLC7A5P2, CLEC4A, PKD1, MECR, ZMYM6, LRRC37A4P, ZNF266, MIR570, NR1D2, ADAMTS13, SCART1, TGS1, CNOT10, HHIPL2, PITPNB, REV1, ZNF317, PAM16, TMEM201, CATSPERQ, MIR1291, CAPN15,
MBLAC2, MIR4641, CTSW, PAN3-AS1, SNORA9, SDHAP2, MVB12A, CLHC1, PRKAR1B, SEMA6A, ZNF263, GNRH2, GPATCH2L, RAP2B, ZNF432, GREP1, C1QTNF12, UBXN7, USP20, ACRV1, HNRNPA3P1, HNRNPA0, ZBTB17, EYA3, TMEM161B,
NPRL3, ZNF250, MIR4469, SNORD20, HEXD, TMEM86B, WDR36, FAM186B, SMAD5-AS1, LOC284600, MTX3, RALGDS, CCDC17, LOC100128164, SLC27A1, LOC100506548, DDX12P, UVSSA, SPEN, TENT2, TTLL3, KCNK7, YTHDF3, GPR68, LONP1,
DNAJC27, MIR5047, LOC100506486, MSL2, CCER2, GPM6B, NUDCD1, MIR548D1, ZSCAN32, URB1, SAP130, NGFR, LRIG2, CAPS, SUGP1, TMPRSS9, RAVER1, PHKG1, GGA1, LOC220729, PPWD1, U2AF1, NSMAF, ELL, CCDC183-AS1,
PIANP, UPF1, SNORA65, LOC729603, TELO2, SNORD14A, GADD45A, CPNE5, DNLZ, RBM27, NPFF, MLST8, LOC100506713, CKMT2-AS1, LOC100130093, ADGRF3, ZNF431, CTU1, RPUSD1, MAMDC4, MIR4517, NUDT4, GFER, NHLRC4, SHMT2,
IBA57, SLC16A4, SNIP1, CRYBB2P1, MIR1181, MSH5, CEL, PGAM2, KLHL21, EME2, MIR3605, DCAF15, RALY, SNORD1A, SEH1L, SNORD95, KCNQ1OT1, ALOX12, PRDM10, RPL12, MRPL4, TP53, GHRL, CASS4, GEMIN2P2,
ZNF519, THUMPD2, LOC100134368, ZNF23, ASMTL-AS1, PPP1R3E, CACNB4, CCDC134, CA5BP1, CENPP, FNDC8, TMED8, CHCHD7, SPATA2, EPS15L1, WDR75, SEC31B, FEN1, SCARNA2, PDXP, SNORA63, MRPL55, NACC1, TIGD6, FHAD1,
MCAT, SNORA52, KLHL18, UBALD1, YEATS2, LOC100507283, FBXO42, ZNF335, PLEKHG1, MACIR, PGLS, SNORD21, MIR1254-1, BTNL9, MIR3656, SLX4, SAP30, SNX16, SLC25A36, C3orf62, SENP5, HAPSTR1, SNORA10, PEX6, SNORA59A,
BRAF, TRMT1, EEF1E1-BLOC1S5, EIF4EBP1, LRTM3, MARCHF1, TRIM39, MIR4442, SNORD12B, DHX35, TIMM44, HNRNPA3, DCP1B, CEP192, CNOT9, POLQ, POLG2, ZBTB18, TSTD2, IQCN, SNORD110, NEURL2, CERT1, ZMYND19, MNMIP1,
SMIM29, CCNL1, PRSS53, MIMS1, JRK, SNRPGP15, ACOT8, LIPT1, CORO7, CHTF18, HNRNPAB, ZFAND2B, CPLANE2, C1D, PRSS12, UCK1, MTRR, LOC100288123, DLEU2L, PPAN, C1orf122, LOC390937, KBTBD8, TMEM198B, SCARF1,
HINFP, RPL7L1, PELI2, MBNL1-AS1, MIR1281, IMP4, LOC400927, AIRIM, SPTBN5, ZNF782, ZNF587, LOC90834, ITGB7, CLCN2, ZNF653, HMOX2, MIR4745, ZNF707, RENBP, MIR939, INCENP, RABL2B, EPCIP-AS1, CACNA1I, DDX46,
MIR3176, GRPEL2, PMS1, SPHK2, RPL8, KANK3, ACMSD, MSH4, DPH7, IGFALS, MFSD2A, LOC100506606, C1orf74, USP49, TRAF2, LAGE3P1, MAT2A, SYNE3, MYO1G, RASA2, H2BC13, PIK3R1, MIR7-1, CEP72, DFFB,
EIF5AL1, YJU2B, MIER2, METTL26, SLC8A2, JMJD4, LOC100288162, SNORD22, LOC100131691, ANKRD10-IT1, WIZ, PWWP2A, SNORA57, CNTF, TEX10, SNORD73A, CTAGE7P, LINC01126, IPO11, ZNRF2P1, SLC7A5P1, PLPBP, ZXDC, DGKH, XPO4,
CHD1, SNORD35A, CPSF7, OSBPL6, ZSCAN20, DUSP7, RPL7, LIMK2, SERPINE3, CDK11B, GPHRA, GPATCH2, MORC3, CPSF6, ZNF436-AS1, MIEF1, CARNMT1, KIF2A, ZNF678, LOC100130172, PMS2P3, XKR9, TRIR, BRPF1, NPIPB3,
ABHD10, GPALPP1, LOC100507501, INPP5B, TMOD1, TFAP2E, DNAJA3, C6orf163, SCARNA13, SNORD31, NCBP2, RCC2, SNORA17B, FXN, SRPK1, PFDN2, SLX9, NNAT, RASL11B, P2RY11, LINC00630, ISY1-RAB43, LOC100506634, YRDC, KCTD13,
PPAN-P2RY11, BORCS8-MEF2B, ASXL2, AK2, GHRLOS, KCNN3, LOC150776, CHADL, ZNF100, MAPK8IP3, SNORD88B, CBX2, CPAP, MIR4749, PFKFB1, MIR3661, ZNF445, GMEB1, F2R, ZNF124, ZNF562, TOR2A, HDAC3, FRS3, SPATA13,
MIR616, BOLA2, LOC399491, LOC644794, TCAF1, YARS1, PKD2L2, CCNT1, C1orf159, ADPRS, LCT, CAMSAP1, ZNF324, RHBDD3, MIR1306, GPANK1, MIRLET7BHG, LRRC47, TRABD, DUS3L, PDIK1L, CCDC183, LYRM7, PPARGC1B, SNORD14B,
RC3H2, NSUN3, MRPS2, RFXAP, VPS37C, SSBP4, SMG1, TM9SF4, RNF126, LOC344967, C6orf52, ZBTB26, SETD4, ZNF155, TRIOBP, BRICD5, PIDD1, NAA16, FAM53A, TMEM268, FBXW9, DCAF16, ZNF37BP, GAPDHS, SNORD14C,
TNFRSF13C, MED30, ANKRD36B, WDFY1, LOC100506458, LOC399900, BARD1, TEDC2, C1orf35, LOC284837, CDON, DDX31, COL2A1, LOC100289230, SEPTIN7P2, HMGA1P8, SLC25A25, CHD6, AEN, CROCCP2, STXBP5L, RBM12B-AS1, MGRN1, TFB1M, C8orf82,
ZBTB48, LOC731605, LOC100294341, SNORD35B, LOC100506730, RPS2, ZNF564, UAP1, AXIN1, NDUFB7, MYLK2, RPL19P12, SPC24, CRAMP1, STPG3, PELI1, ZNF784, INPP5E, HSDL2-AS1, MYSM1, TKTL1, MON1B, SNORD56, QTRT2, NDUFA7,
DOK3, GP6, DRD4, NR2C2AP, MIR600, NRL, ABCC5, PABIR1, MLANA, CDHR5, TTC39B, RBM26-AS1, MIR636, CCDC15, COL11A2, VMAC, JPH4, NAA50, CCNF, CROCC, ZNF646, MROH1, GRK4, HK2, SCARNA10,
RNF123, NLE1, GADD45GIP1, NUDC, PTAR1, SNORD88C, INE1, NOL12, NRGN, ZBTB37, NOM1, ZNF550, HMGXB3, DDX11, MIR3916, ZNF589, DQX1, BTG1, ZDHHC18, UPK3BL1, SAP30L-AS1, NICOL1, LOC100507131, LSM12, FKBP5,
RCL1, TMEM259, CROCCP3, SELENOH, AGO3, KAT6A, CDK4, MIAT, COPE, MIR17HG, ADCY10P1, FNIP2, PDPK1, MFHAS1, SH2B3, SERHL2, SLC35H1, WDR5, POLR3G, GPATCH11, AGPAT5, ABHD17A, PES1, GTF2H3, LOC285074,
MAU2, RABL3, PATL1, PDK3, PRR7, SNORD75, CCNT2, ELOC, MCM3, SBF1, MSH5-SAPCD1, RRP1, SNORD52, WDR97, PGAP1, KREMEN2, KLHL17, ZNF354B, CHERP, GGN, FAHD2B, SNHG11, CBFA2T2, SELENOO, SNORD79,
ATAD5, TRIM39-RPP21, ZNF417, SLC37A4, TSLIG1, GTF3C5, IL18BP, DTX2P1-UPK3BP1-PMS2P11, PUM1, C19orf25, CDC37, PCDH12, BRCA2, NCKAP1L, PMM2, HCG18, CAPN3, ACVR2B-AS1, LCK, TXLNA, CLDN15, WDFY2, ERCC8, ARIH2OS, NOXO1,
PYCR2, ZNF497, CCNH, KCNAB2, SNHG15, UBIAD1, DHFR, BEND3P3, ZNF280C, RSRC1, PSMG4, TRMT10B, ABT1, CLCN7, SNORA7A, TJAP1, ALKBH6, SNORD12, FASTKD3, MORN3, MEX3D, SETMAR, CENPM, FZD7, SMARCA5-AS1,
LOC100129216, AGBL3

Set: EKVX
Non-small cell lung adenocarcinoma cell line. (BRENDA Tissue and Enzyme Source Ontology, BTO_0004077)
